# FHL iModulon

Organism: Escherichia coli K-12 MG1655
Source: iModulonDB, dataset modulome
Method: independent component analysis of an RNA expression compendium
Expression variance explained: 0.19%

Member genes:
- hydN (b2713): putative electron transport protein HydN [Energy production and conversion]
- hycI (b2717): hydrogenase 3 maturation protease [Energy production and conversion]
- hycH (b2718): formate hydrogenlyase assembly protein [Amino acid transport and metabolism]
- hycG (b2719): formate hydrogenlyase subunit HycG [Energy production and conversion]
- hycF (b2720): formate hydrogenlyase subunit HycF [Energy production and conversion]
- hycE (b2721): formate hydrogenlyase subunit HycE [Energy production and conversion]
- hycD (b2722): formate hydrogenlyase subunit HycD [Energy production and conversion]
- hycC (b2723): formate hydrogenlyase subunit HycC [Energy production and conversion]
- hycB (b2724): formate hydrogenlyase subunit HycB [Energy production and conversion]
- hycA (b2725): regulator of the transcriptional regulator FhlA [Transcription]
- hypA (b2726): hydrogenase 3 nickel incorporation protein HypA [Function unknown]
- fdhF (b4079): formate dehydrogenase H [Energy production and conversion]

Regulator: RpoN+NsrR+ModE+IHF+FhlA
Function: Formate hydrogenlyase: hydrogen production during glucose fermentation via formate oxidation/proton reduction
Category: Energy Metabolism
Overlap with the known regulon: precision 75%, recall 100%
